# NAB1

Organism: Homo sapiens
Source: miEAA, NPInter mature

microRNAs (47):
hsa-miR-1-3p, hsa-miR-1208, hsa-miR-1224-3p, hsa-miR-1257, hsa-miR-1260a, hsa-miR-1260b, hsa-miR-142-3p, hsa-miR-15b-3p, hsa-miR-15b-5p, hsa-miR-16-2-3p, hsa-miR-195-3p, hsa-miR-206, hsa-miR-219a-1-3p, hsa-miR-224-3p, hsa-miR-25-3p, hsa-miR-302a-3p, hsa-miR-3138, hsa-miR-3149, hsa-miR-3163, hsa-miR-3175, hsa-miR-3185, hsa-miR-32-3p, hsa-miR-337-3p, hsa-miR-33a-3p, hsa-miR-363-3p,
hsa-miR-363-5p, hsa-miR-367-3p, hsa-miR-384, hsa-miR-424-3p, hsa-miR-4316, hsa-miR-452-3p, hsa-miR-485-3p, hsa-miR-508-3p, hsa-miR-519a-3p, hsa-miR-519b-3p, hsa-miR-519c-3p, hsa-miR-520b-3p, hsa-miR-520c-3p, hsa-miR-522-3p, hsa-miR-539-5p, hsa-miR-587, hsa-miR-613, hsa-miR-641, hsa-miR-670-5p, hsa-miR-7-2-3p, hsa-miR-92a-1-5p, hsa-miR-92b-3p
